# phosphatidylinositol biosynthetic process

Organism: Mus musculus
Source: Gene Ontology annotations
Aspect: biological process
Evidence codes: IBA biological aspect of ancestor; IDA direct assay; IEA electronic annotation; IGI genetic interaction; IMP mutant phenotype; ISO sequence orthology; ISS sequence or structural similarity

The chemical reactions and pathways resulting in the formation of phosphatidylinositol, any glycophospholipid in which the sn-glycerol 3-phosphate residue is esterified to the 1-hydroxyl group of 1D-myo-inositol.

Genes annotated directly (15):
- Inppl1 (inositol polyphosphate phosphatase-like 1): acts upstream of or within, IMP PMID:21624956
- Cdipt (CDP-diacylglycerol--inositol 3-phosphatidyltransferase): involved in, ISS; IBA; ISO; IEA
- Pip5k1c (phosphatidylinositol-4-phosphate 5-kinase, type 1 gamma): acts upstream of or within, IDA (occurs in brain) PMID:20622009; IMP (occurs in brain) PMID:20622009 | involved in, IEA
- Cds1 (CDP-diacylglycerol synthase 1): involved in, ISS; IEA; ISO
- Mtmr3 (myotubularin related protein 3): involved in, IEA
- Impa1 (inositol (myo)-1(or 4)-monophosphatase 1): involved in, IBA; ISO
- Plcg2 (phospholipase C, gamma 2): involved in, ISS; IEA; ISO
- Mtmr4 (myotubularin related protein 4): involved in, IEA
- Mboat7 (membrane bound O-acyltransferase domain containing 7): involved in, ISS; IBA; IEA; ISO
- Pip5k1b (phosphatidylinositol-4-phosphate 5-kinase, type 1 beta): acts upstream of or within, IGI with Pip5k1c (occurs in brain) PMID:20622009 | involved in, IEA
- Pip5k1a (phosphatidylinositol-4-phosphate 5-kinase, type 1 alpha): acts upstream of or within, IGI with Pip5k1c (occurs in brain) PMID:20622009 | involved in, IEA
- Vac14 (Vac14 homolog (S. cerevisiae)): involved in, IEA; IBA
- Dgke (diacylglycerol kinase, epsilon): involved in, IMP PMID:19744926
- Sh3yl1 (Sh3 domain YSC-like 1): acts upstream of or within, IMP PMID:21624956
- Pi4k2a (phosphatidylinositol 4-kinase type 2 alpha): involved in, ISS; IEA; ISO

Identifier: GO:0006661
Synonyms: phosphatidylinositol anabolism; phosphatidylinositol biosynthesis; phosphatidylinositol formation; phosphatidylinositol synthesis; phosphoinositide biosynthesis; phosphoinositide biosynthetic process
Parent terms: is a glycerophospholipid biosynthetic process; is a phosphatidylinositol metabolic process
